GO term: nuclear pore cytoplasmic filaments
Species: Dictyostelium discoideum
Database: Gene Ontology annotations
Description: Filamentous extensions on cytoplasmic face of the nuclear pore complex (NPC). In S. cerevisiae, Nup159p, Nup82p, and Nup42p contribute to the cytoplasmic filaments. In vertebrates, Nup358 is a major component.
Identifier: GO:0044614
Synonyms: cytoplasmic fibers of the NPC; cytoplasmic fibers of the nuclear pore complex
Parent terms: is a nuclear protein-containing complex; part of nuclear pore
Aspect: cellular component
Evidence codes: IBA biological aspect of ancestor; IDA direct assay

Genes annotated directly (4):
- DDB_G0274915 (hypothetical protein): part of, IBA
- DDB_G0272294 (hypothetical protein): part of, IBA
- DDB_G0267918 (hypothetical protein): located in, IDA PMID:35159217 | part of, IBA
- nup98 (hypothetical protein): part of, IBA
